# Diffuse Palmoplantar Keratoderma

Organism: Homo sapiens
Source: Rat Genome Database disease ontology annotations
Evidence codes: IAGP association of genotype and phenotype

An autosomal dominant disorder characterized by a widely distributed, well-demarcated hyperkeratosis of the palms and soles. There is more than one genotypically distinct form, each of which is clinically similar but histologically distinguishable. Diffuse palmoplantar keratoderma is distinct from palmoplantar keratoderma (KERATODERMA, PALMOPLANTAR), as the former exhibits autosomal dominant inheritance and hyperhidrosis is frequently present.

Genes annotated directly (3):
- AAGAB (alpha and gamma adaptin binding protein): IAGP from ClinVar PMID:23448244
- DSG1 (desmoglein 1): IAGP from ClinVar PMID:25741868
- KRT9 (keratin 9): IAGP PMID:7512862

Further genes annotated to more specific terms (4):
KRT16 AQP5 KRT1 SERPINB7

Identifier: DOID:9002223
Synonyms: Diffuse keratosis palmoplantaris; Diffuse palmoplantar hyperkeratosis; Diffuse PPK; Keratosis Palmaris et Plantaris Familiaris; Thost Unna Syndrome; Tylosis
Parent terms: is a palmoplantar keratosis
Child terms with annotated genes: Nagashima-type palmoplantar keratosis (1); epidermolytic palmoplantar keratoderma (3); Bothnian type palmoplantar keratoderma (1)
